LINC00629 (long independently transcribed non-coding RNA 629)
Homo sapiens, LncTarD

Positively regulated targets (1):
- AQP4 (aquaporin 4): Gastric cancer, ceRNA(miR-196b-5p), cancer progression(-);cell proliferation(-);cell invasion(-);cell migration(-); PMID 31674022
